Gene set: nkrf
Organism: Homo sapiens
Source: Harmonizome dataset GeneRIF Biological Term Annotations
Set type: biological term
Association: gene-biological term associations from literature-supported statements describing functions of genes
Measurement: association by literature curation
NFKB repressing factor. This gene encodes a transcriptional repressor that interacts with specific negative regulatory elements to mediate transcriptional repression of certain nuclear factor kappa B responsive genes. The protein localizes predominantly to the nucleolus with a small fraction found in the nucleoplasm and cytoplasm. Alternate splicing results in multiple transcript variants. [provided by RefSeq, Mar 2010] (NCBI Entrez Gene Database, 55922)

Genes (9):
CLDN1, CXCL10, CXCL8, MIR29A, MIR29B1, MIR29B2, NFKB1, NKRF, RELA
